GO0045843 negative regulation of striated muscle tissue development
Homo sapiens, miEAA, miRWalk GO mature

microRNAs (5):
- hsa-miR-34a-5p
- hsa-miR-7-5p
- hsa-miR-16-5p
- hsa-miR-193b-3p
- hsa-miR-26b-5p
